Organism: Homo sapiens
Source: Enrichr library Rummagene signatures
Set type: gene sets mined from supplementary tables of open-access papers
Resource: https://rummagene.com/

Labelled up (119):
- AHR (aryl hydrocarbon receptor)
- AR (androgen receptor)
- ARNT (aryl hydrocarbon receptor nuclear translocator)
- ATF6 (activating transcription factor 6)
- BCL6 (BCL6 transcription repressor)
- CEBPA (CCAAT enhancer binding protein alpha)
- CEBPB (CCAAT enhancer binding protein beta)
- CEBPD (CCAAT enhancer binding protein delta)
- CEBPE (CCAAT enhancer binding protein epsilon)
- CREB1 (cAMP responsive element binding protein 1)
- CREBBP (CREB binding lysine acetyltransferase)
- CREM (cAMP responsive element modulator)
- CTNNB1 (catenin beta 1)
- DDIT3 (DNA damage inducible transcript 3)
- EBF1 (EBF transcription factor 1)
- ECSIT (ECSIT signaling integrator)
- EGR1 (early growth response 1)
- EPAS1 (endothelial PAS domain protein 1)
- ESR1 (estrogen receptor 1)
- ESR2 (estrogen receptor 2)
- ESRRG (estrogen related receptor gamma)
- FOS (Fos proto-oncogene, AP-1 transcription factor subunit)
- FOSL1 (FOS like 1, AP-1 transcription factor subunit)
- FOXA2 (forkhead box A2)
- FOXL2 (forkhead box L2)
- FOXO1 (forkhead box O1)
- FOXO3 (forkhead box O3)
- FOXO4 (forkhead box O4)
- GATA1 (GATA binding protein 1)
- GATA2 (GATA binding protein 2)
- GATA3 (GATA binding protein 3)
- GATA4 (GATA binding protein 4)
- GATA6 (GATA binding protein 6)
- HIF1A (hypoxia inducible factor 1 subunit alpha)
- HMGA1 (high mobility group AT-hook 1)
- HNF4A (hepatocyte nuclear factor 4 alpha)
- HOXA3 (homeobox A3)
- HOXD10 (homeobox D10)
- HTT (huntingtin)
- ID1 (inhibitor of DNA binding 1)
- ID3 (inhibitor of DNA binding 3)
- IRF1 (interferon regulatory factor 1)
- IRF2 (interferon regulatory factor 2)
- IRF3 (interferon regulatory factor 3)
- IRF4 (interferon regulatory factor 4)
- IRF5 (interferon regulatory factor 5)
- IRF6 (interferon regulatory factor 6)
- IRF7 (interferon regulatory factor 7)
- IRF8 (interferon regulatory factor 8)
- IRF9 (interferon regulatory factor 9)
- JUN (Jun proto-oncogene, AP-1 transcription factor subunit)
- KLF2 (KLF transcription factor 2)
- KLF3 (KLF transcription factor 3)
- KLF4 (KLF transcription factor 4)
- MED1 (mediator complex subunit 1)
- MNDA (myeloid cell nuclear differentiation antigen)
- MRTFA (myocardin related transcription factor A)
- MRTFB (myocardin related transcription factor B)
- MTPN (myotrophin)
- NFATC2 (nuclear factor of activated T cells 2)
- NFE2L2 (NFE2 like bZIP transcription factor 2)
- NFKB1 (nuclear factor kappa B subunit 1)
- NFKBIA (NFKB inhibitor alpha)
- NKX2-3 (NK2 homeobox 3)
- NOTCH1 (notch receptor 1)
- NR0B1 (nuclear receptor subfamily 0 group B member 1)
- NR1D1 (nuclear receptor subfamily 1 group D member 1)
- NR1H2 (nuclear receptor subfamily 1 group H member 2)
- NR1H3 (nuclear receptor subfamily 1 group H member 3)
- NR1H4 (nuclear receptor subfamily 1 group H member 4)
- NR1I2 (nuclear receptor subfamily 1 group I member 2)
- NR1I3 (nuclear receptor subfamily 1 group I member 3)
- NR3C1 (nuclear receptor subfamily 3 group C member 1)
- NR5A1 (nuclear receptor subfamily 5 group A member 1)
- NR5A2 (nuclear receptor subfamily 5 group A member 2)
- PARP1 (poly(ADP-ribose) polymerase 1)
- PGR (progesterone receptor)
- POU2AF1 (POU class 2 homeobox associating factor 1)
- POU2F2 (POU class 2 homeobox 2)
- PPARA (peroxisome proliferator activated receptor alpha)
- PPARG (peroxisome proliferator activated receptor gamma)
- PPARGC1A (PPARG coactivator 1 alpha)
- PPARGC1B (PPARG coactivator 1 beta)
- PRDM1 (PR/SET domain 1)
- PYHIN1 (pyrin and HIN domain family member 1)
- REL (REL proto-oncogene, NF-kB subunit)
- RELA (RELA proto-oncogene, NF-kB subunit)
- RELB (RELB proto-oncogene, NF-kB subunit)
- RORA (RAR related orphan receptor A)
- RUNX1 (RUNX family transcription factor 1)
- RXRA (retinoid X receptor alpha)
- SIRT1 (sirtuin 1)
- SIRT2 (sirtuin 2)
- SMAD3 (SMAD family member 3)
- SMARCA4 (SWI/SNF related BAF chromatin remodeling complex subunit ATPase 4)
- SMARCB1 (SWI/SNF related BAF chromatin remodeling complex subunit B1)
- SNAI1 (snail family transcriptional repressor 1)
- SP1 (Sp1 transcription factor)
- SP3 (Sp3 transcription factor)
- SPI1 (Spi-1 proto-oncogene)
- SPIB (Spi-B transcription factor)
- SREBF1 (sterol regulatory element binding transcription factor 1)
- SREBF2 (sterol regulatory element binding transcription factor 2)
- STAT1 (signal transducer and activator of transcription 1)
- STAT2 (signal transducer and activator of transcription 2)
- STAT3 (signal transducer and activator of transcription 3)
- STAT4 (signal transducer and activator of transcription 4)
- STAT5A (signal transducer and activator of transcription 5A)
- STAT6 (signal transducer and activator of transcription 6)
- TCF3 (transcription factor 3)
- TCL1A (TCL1 family AKT coactivator A)
- TFAP2C (transcription factor AP-2 gamma)
- TP53 (tumor protein p53)
- TP63 (tumor protein p63)
- TP73 (tumor protein p73)
- TRIM24 (tripartite motif containing 24)
- TWIST1 (twist family bHLH transcription factor 1)
- WT1 (WT1 transcription factor)
- XBP1 (X-box binding protein 1)

Gene list: PMC6712035-41598 2019 48741 MOESM2 ESM.xlsx-f USR UP DEGs Z Or 0 P 0 01-Upstream Regulator
Study: PMC6712035
